# gliosarcoma

Organism: Danio rerio
Source: Alliance of Genome Resources disease annotations
Evidence codes: IEA electronic annotation

A gliomablastoma that is characterized by a biphasic tissue pattern with alternating areas displaying glial and mesenchymal differentiation.

Associated genes (3):
- ptgs1 (prostaglandin-endoperoxide synthase 1): marker via orthology, IEA based on Ptgs1 (Rno)
- ptgs2b (prostaglandin-endoperoxide synthase 2b): marker via orthology, IEA based on Ptgs2 (Rno)
- ptgs2a (prostaglandin-endoperoxide synthase 2a): marker via orthology, IEA based on Ptgs2 (Rno)

Identifier: DOID:3071
Synonyms: glioblastoma with sarcomatous component; gliosarcomas; sarcomatous glioma; sarcomatous gliomas
Parent terms: is a glioblastoma
